Organism: Mus musculus
Source: Rat Genome Database disease ontology annotations
Evidence codes: IAGP association of genotype and phenotype; IMP mutant phenotype; ISO sequence orthology

Genes annotated directly (21):
- Bdnf (brain derived neurotrophic factor): ISO PMID:21997550
- Cbs (cystathionine beta-synthase): severity, IMP PMID:27472293
- Cldn1 (claudin 1): ISO PMID:25277410
- Crhr1 (corticotropin releasing hormone receptor 1): ISO PMID:20096320
- Crhr2 (corticotropin releasing hormone receptor 2): ISO PMID:20096320
- Efnb2 (ephrin B2): ISO PMID:31601124
- Ephb2 (Eph receptor B2): ISO PMID:31601124 | ameliorates, ISO PMID:31601124
- Fos (Fos proto-oncogene, AP-1 transcription factor subunit): treatment, ISO PMID:22500715
- Gdnf (glial cell line derived neurotrophic factor): treatment, ISO PMID:31188015
- Htr3a (5-hydroxytryptamine (serotonin) receptor 3A): severity, ISO PMID:21420406
- Htr7 (5-hydroxytryptamine (serotonin) receptor 7): ISO PMID:18167178
- Ikbkg (inhibitor of kappaB kinase gamma): treatment, ISO PMID:22428658
- Il10 (interleukin 10): ISO from CTD PMID:12404228
- Il33 (interleukin 33): severity, ISO PMID:23172891
- Mir21a (microRNA 21a): ISO PMID:23826144
- Mlxipl (MLX interacting protein-like): IAGP from MouseDO
- Nos3 (nitric oxide synthase 3, endothelial cell): ISO PMID:23691109
- Pdia3 (protein disulfide isomerase associated 3): ISO PMID:20367971 | severity, ISO PMID:26221224
- Rnf43 (ring finger protein 43): exacerbates, ISO PMID:29416670
- Rpsa (ribosomal protein SA): ISO PMID:20461717
- Tpsab1 (tryptase alpha/beta 1): ISO from CTD PMID:27749843

Disease: irritable bowel syndrome
An intestinal disease that is characterized by chronic abdominal pain, discomfort, bloating, and alteration of bowel habits in the absence of any detectable organic cause.
Identifier: DOID:9778
Synonyms: IBD; irritable bowel syndromes; Irritable Colon; mucous colitis
Parent terms: is a syndrome; is a functional colonic disease
